Organism: Homo sapiens
Source: Harmonizome dataset CORUM Protein Complexes
Set type: protein complex
Association: protein-protein complex associations from curated complexes
Measurement: association by literature curation

Genes (7):
- AP3B1 (adaptor related protein complex 3 subunit beta 1)
- AP3B2 (adaptor related protein complex 3 subunit beta 2)
- AP3D1 (adaptor related protein complex 3 subunit delta 1)
- AP3M1 (adaptor related protein complex 3 subunit mu 1)
- AP3M2 (adaptor related protein complex 3 subunit mu 2)
- AP3S1 (adaptor related protein complex 3 subunit sigma 1)
- AP3S2 (adaptor related protein complex 3 subunit sigma 2)

Set: AP3 adapter complex
Link: http://mips.helmholtz-muenchen.de/genre/proj/corum/complexdetails.html?id=59
